tRNA wobble base lysidine biosynthesis
Schizosaccharomyces pombe, Gene Ontology annotations

The process in which the carbonyl of cytosine at position 34 of a tRNA is post-transcriptionally replaced by lysine.

Identifier: GO:0002136
Parent terms: is a tRNA wobble cytosine modification
Aspect: biological process
Evidence codes: IBA biological aspect of ancestor

Genes annotated directly (1):
- til1 (tRNA(Ile)-lysidine synthetase family protein): involved in, IBA
